phospholamban complex
Canis lupus familiaris, Gene Ontology annotations

A protein complex found as a homopentamer of the phospholamban (PLN) protein in the sarcoplasmic reticulum (SR) membrane of cardiomyocytes. Cardiac PLN is a main determinant of muscle contraction and relaxation, by regulating intracellular calcium levels.

Identifier: GO:1990629
Synonyms: cardiac phospholamban complex
Parent terms: is a membrane protein complex; is a endoplasmic reticulum protein-containing complex; part of sarcoplasmic reticulum membrane
Aspect: cellular component
Evidence codes: IEA electronic annotation

Genes annotated directly (1):
- PLN (phospholamban): part of, IEA
